LINC02836
Homo sapiens, Enrichr library lncHUB lncRNA Co-Expression

Set type: genes whose expression correlates most with the named gene across public RNA-seq samples
Resource: https://amp.pharm.mssm.edu/lnchub/

Genes (100):
AADAT, ABCC4, ADPRM, ADRB1, ANKH, ANKRD37, ANO7, ARG2, ARHGAP6, BANK1, BBS4, BEND4, C19orf48P, C1QTNF9, C1QTNF9B, CAMKK2, CEACAM20, CFAP69, CHRNA2, CPNE4, CREB3L4, CUX2, DHRS7, ENDOD1, FAAH,
FAM3B, FOLH1, GADD45G, GLB1L2, H2AJ, HMG20B, HOXB13, KLK3, KLK4, KRTAP13-2, LENG9, MCCC2, MESP1, MIOS, MIPEP, MTARC1, MTREX, NANS, NCAPD3, NKX3-1, NLRP8, PABPC1L2A, PABPC1L2B, PAK1IP1, PAOX,
PCNX4, PDE9A, PDLIM5, PIGH, PLPP1, PLPP6, PNPLA7, POTEG, POTEH, POTEM, PPP3CA, PRAC1, PRAC2, PRIM2, RABEP2, RCAN3, RDH11, RLN1, RLN2, RNF41, RWDD2A, SEC22C, SIM2, SLC30A4, SLC36A1,
SLC45A3, SMS, SOCS2, SPDEF, SPON2, STEAP1, STEAP2, TBL1Y, THRB, TMEFF2, TMPRSS2, TRIM36, TRIM49D1, TRIM49D2, TRIM68, TRPM4, TRPM8, TRPV6, TTC6, TUT7, TXNDC16, TXNRD2, VTI1B, YIPF1, ZBTB10
